PMC4521181-oncsis201520x8.pdf-18-PDK4 PDK4
Homo sapiens, Enrichr library Rummagene kinases

Study: PMC4521181
Set type: gene sets mined from supplementary tables of open-access papers
Resource: https://rummagene.com/

Genes (74):
AAK1, AIG1, ARL3, ARNT2, ATIC, B3GALT2, BCOR, BTG1, CELA2A, CELA2B, CELSR1, CHD9, CLTC, DCUN1D4, DVL3, FOXD1, GATAD2A, GORASP2, GSK3B, HASPIN, HDAC2, ICE2, IL17RD, INPPL1, INTS4,
IRF2BP1, ITGB1BP2, KIF19, KIF21B, KIF7, LZTR1, MAP2K6, MBTPS1, MEIS2, MLLT6, MMP14, MORC2, MPG, NENF, NNAT, NPAT, NPM3, PACRG, PAX6, PCDH18, PPIC, PTPN13, RHOH, RSF1, SFXN3,
SHOC2, SP2, SPIN4, SRPRA, STEAP2, STK39, SYDE2, SYMPK, TBC1D5, TCL1B, TIMP3, TRAM2, TRIP12, TTYH3, UBA6, UBQLN4, VAPA, VASH2, WIPF1, WNT11, XPO1, YTHDC1, ZNF143, ZNF385A
